# utilization of phosphorus source: normal

Organism: Candida albicans SC5314
Source: Candida Genome Database phenotype annotations

The ability to utilize the specified compound as a source of phosphorus.

Genes whose perturbation gives this phenotype (3):
- FGR2 (Fgr2p): null, homozygous diploid, classical genetics PMID:39137212
- PHO87 (SPX domain-containing inorganic phosphate transporter): null, homozygous diploid, classical genetics PMID:39137212
- PHO89 (Pho89p): null, homozygous diploid, classical genetics PMID:39137212
